Organism: Caenorhabditis elegans
Source: WormEnrichr library GO Cellular Component GeneRIF Predicted zscore
Set type: genes predicted for the term from their co-expression with genes already linked to it

Genes (200):
abi-1, act-2, air-1, alg-5, ani-2, ari-1.4, arle-14, asfl-1, asps-1, bath-30, brf-1, C06A5.8, C08F8.3, C13G5.2, C16C8.12, C27D9.1, C50B6.3, C50E3.5, cas-2, cdc-25.1, cec-10, ced-2, cey-3, chk-1, chl-1,
com-1, cpb-3, cpg-4, ctf-4, cyb-2.2, cyk-4, D1007.8, D1044.6, daf-18, deps-1, dna-2, dnsn-1, drsh-1, dsb-2, dscc-1, dut-1, dvc-1, egc-2, egg-3, eri-1, exo-1, exo-3, F07H5.10, F14D7.2, F26A1.1,
F26G1.1, F30F8.1, F35G12.5, F40F8.11, F41G3.6, F46B6.5, F48A11.4, F52B5.2, F56C9.6, F59A3.12, fbxa-206, fem-3, fsn-1, gei-14, gla-3, gld-3, glp-1, gon-14, gon-4, gpd-1, gras-1, gyg-2, H04D03.2, H31G24.3, har-2,
hcp-4, hil-4, hil-5, him-3, hmg-20, hop-1, hpo-40, hpr-17, hrpk-2, hsr-9, htp-2, icp-1, ima-1, ima-2, immt-2, ints-7, inx-14, inx-22, K09E3.7, K12D12.5, klc-1, klp-19, lin-54, lotr-1, madf-6,
mbtr-1, mcm-10, meg-1, meg-4, memi-1, mex-5, mex-6, mina-1, mip-1, mip-2, mre-11, mut-7, nasp-2, nefr-1, nemp-1, nse-1, nse-4, ntl-2.2, oma-2, oops-1, orc-1, orc-4, pash-1, pid-3, plk-1,
pold-1, polh-1, psf-3, pssy-2, puf-5, puf-6, puf-7, R07B7.2, R119.1, R74.8, rad-51, rad-54.L, rcor-1, rev-3, rfc-3, rga-3, rmh-1, rnp-8, rpap-2, rpb-3, scc-1, sep-1, set-24, sgo-1, skr-17,
slfl-3, smc-5, smc-6, sna-2, snpc-1.2, snpc-4, spd-2, spn-4, such-1, suds-3, sun-1, swah-1, syp-4, syp-5, T05F1.2, T07C4.3, T12C9.7, T13F2.6, T22D1.5, T24D1.2, tbp-1, tcab-1, tdpt-1, trcs-1, usip-1,
vps-39, W03C9.2, W05F2.6, W06B4.1, wago-1, wdr-5.3, wee-1.3, xnd-1, xpf-1, Y14H12B.2, Y18D10A.11, Y24F12A.1, Y37E11AL.3, Y43E12A.3, Y47G6A.25, Y54G2A.12, Y54G9A.5, zhp-4, zif-1, zipt-7.1, ZK616.5, ZK973.1, ztf-1, ztf-8, zwl-1

Gene set: synaptonemal structure (GO:0099086)
